Endocardial fibrosis
Homo sapiens, Human Phenotype Ontology gene annotations

The presence of excessive connective tissue in the endocardium.

Identifier: HP:0006685
Synonyms: Endomyocardial fibrosis
Parent terms: is a Abnormal endocardium morphology

Genes with this phenotype in their diseases (7):
- DNM1L (dynamin 1L): encephalopathy, lethal, due to defective mitochondrial peroxisomal fission 1 (OMIM:614388, 2/2)
- ACTN2 (actinin alpha 2): dilated cardiomyopathy 1AA (OMIM:612158, 2/2)
- MYL3 (myosin light chain 3): hypertrophic cardiomyopathy 8 (OMIM:608751)
- VCL (vinculin): hypertrophic cardiomyopathy 15 (OMIM:613255, 1/1)
- SP110 (SP110 nuclear body protein): hepatic veno-occlusive disease-immunodeficiency syndrome (OMIM:235550)
- PDGFRA (platelet derived growth factor receptor alpha): hypereosinophilic syndrome (OMIM:607685)
- LDB3 (LIM domain binding 3): dilated cardiomyopathy 1C (OMIM:601493)
